17676974-TableS2
Mus musculus, Enrichr library GeneSigDB

Study: PMID:17676974
Set type: gene signatures transcribed from tables of published papers
Resource: https://pubmed.ncbi.nlm.nih.gov/22110038/

Genes (1206):
Bacc1, Aar2, Card19, 1110038F14Rik, Lgalsl, Rgcc, Vps9d1, Ctc1, Smdt1, Ift46, Mtres1, 1700030K09Rik, Pradc1, Ccsap, Cfap141, Borcs7, Coa7, Emsy, Hypk, Ten1, Cox14, 2310033P09Rik, Pex39, 2310061I04Rik, Rtf2,
Micos13, 2510002D24Rik, Tmem234, Faap20, Pinx1, Pbdc1, Selenoh, Prxl2b, Rex1bd, Uqcc2, Pagr1a, Atxn7l3b, Rhno1, Mgme1, Fam234b, 9430015G10Rik, Shfl, A430005L14Rik, Aatf, Abca3, Abca7, Abcd4, Abcf1, Abhd14a, Abhd15,
Abhd16a, Abhd6, Abhd8, Abtb1, AC083948.4, AC091521.2, AC101685.1, AC104882.1, AC109232.1, AC111009.1, AC118721.1, AC119205.1, AC122339.3, AC122428.4, AC124432.1, AC124681.1, AC127270.1, AC127300.1, AC131120.1, AC132405.1, AC134441.1, AC136215.1, AC137525.2, AC156499.1, AC157513.1,
AC158121.2, AC158901.1, AC161807.1, AC163646.1, AC164564.1, AC170806.2, AC175035.1, Acaa2, Acp2, Acvr2b, Acy1, Ada, Adar, Adcy3, Adcy9, Adgre5, Adprs, Agbl5, Agfg2, Ahnak, Aimp1, Airn, Akap8l, Akr1b10, Alad,
Anapc2, Anapc5, Ankrd24, Ankrd33b, Anks3, Ankzf1, Antkmt, Anxa6, Anxa9, Ap1g2, Ap2a2, Ap2b1, Apba3, Aph1a, Aplf, Aqr, Araf, Arap1, Arglu1, Arhgap4, Arhgap45, Arhgap9, Arid2, Arid3b, Arl6ip4,
Armcx4, Arrb2, Asph, Atad3a, Atg16l1, Atg2a, Atp13a1, Atp13a2, Atp5f1d, Atp5mc1, Atp5mf, Atp6v0a2, Atp6v0b, Atp6v1f, Atp6v1g1, Atpaf2, Aup1, Aurkaip1, AW209491, Rabl6, B230354K17Rik, B2m, B3gat3, B4galt3, B9d2,
Bace1, Bag6, Baiap2, BC013712, BC023814, Bckdha, Bckdk, Bex3, Bicd2, Blm, Bmp1, Bnip1, Bola2, Bptf, Brd8, Brms1, Brpf1, Bud31, BX548253.2, Grcc10, Cip2a, Ca3, Cacna1a, Cad, Calm3,
Camk1d, Camk2g, Camkk2, Camsap1, Capg, Capn15, Caprin2, Ca9, Carns1, Casp6, Cbarp, Cbx6, Cby1, Cc2d1a, Ccdc102a, Ccdc107, Ccdc12, Ccdc22, Ccdc77, Ccdc93, Ccm2, Ccnd2, Cd2bp2, Cd320, Cd37,
Cd79b, Cd86, Cdadc1, Cdc20, Cdk16, Cdk2ap2, Cdk5, Cdt1, Celf1, Cenatac, Cenpa, Cenpt, Cep131, Cers4, Cfap70, Chchd1, Chchd10, Cherp, Chka, Chkb, Chmp6, Chpt1, Chrac1, Ciao2b, Ciao3,
Cib1, Cirsr, Cit, Cklf, Clcc1, Clcf1, Clcn2, Clcn5, Clk3, Clpp, Coa3, Cog1, Cog2, Col1a2, Col4a1, Col4a2, Commd1, Commd4, Commd9, Comt, Cope, Cops6, Cops7b, Cops8, Coro1a,
Coro1b, Cox19, Cox4i1, Cox5b, Cox6a1, Cox6b1, Cox6b2, Cox7c, Cpsf2, Cramp1, Csad, Csf2ra, Csnk1g2, Csnk2a2, Ctr9, Ctsz, Cuedc2, Cul7, Cxcl12, Cyb5r3, Cyba, Cyc1, Cyth1, Arhgef25, Rtcb,
Vcf1, Mydgf, Spout1, D8Ertd738e, Akip1, Dazap1, Dctn1, Dctn3, Dctn6, Dctpp1, Ddb2, Ddhd2, Ddit3, Ddrgk1, Ddt, Ddx24, Ddx27, Ddx4, Ddx41, Ddx46, Ddx49, Ddx54, Deaf1, Defa24, Dennd1a,
Dgka, Dgkz, Dhps, Dhx16, Dhx30, Dhx38, Dhx57, Dipk1b, Dkkl1, Dlgap4, Dlgap5, Dlst, Dmap1, Dmtf1, Dna2, Dnah8, Dnajc15, Dnase1l1, Dnhd1, Dnm2, Dnmt3b, Dnpep, Dnttip1, Doc2g, Dpm2,
Dpy30, Dpys, Dstyk, Dtx2, Dtymk, Dus1l, Dusp18, Dvl1, Dynlt1c, E4f1, Ebi3, Ecd, Ece1, Ech1, Edc4, Edem2, Edf1, Eftud2, Egfl8, Eif2ak1, Eif2ak4, Eif2b2, Eif2b4, Eif3g, Eif3i,
Eif3k, Eif4e2, Eif4ebp1, Eif6, Elac2, Elk4, Elob, Elof1, Emc4, Emc8, Emg1, Emilin1, Emp3, Enc1, Eng, Entpd7, Entrep3, Ephb2, Eral1, Erbin, Ercc3, Ercc6l, Ergic2, Eri3, Ethe1,
Etnk1, Evi5, Ewsr1, Exosc1, Exosc10, Exosc4, Exosc5, Exosc8, Fam114a2, Fam117a, Fam193b, Fasn, Fastkd2, Fau, Fbp1, Fbrs, Fbxl15, Fbxw2, Fcho1, Fdx2, Fdxr, Fermt3, Fes, Fgd1, Fgf11,
Fgfr1op2, Fhip1b, Fkbp2, Fkbp4, Flii, Flt3, Flywch2, Fn1, Foxk2, Foxp1, Fstl1, Fxn, Fxr2, Fyco1, Gadd45b, Gadd45gip1, Galnt3, Ganc, Gba1, Gba2, Gcnt2, Gdpd3, Gemin7, Get4, Gfer,
Gfi1, Gfm1, Gfus, Ggnbp1, Ggt5, Gigyf1, Git2, Glg1, Glis2, Gm10374, Gm10401, Gm14325, Cyp4f37, Rpl14-ps1, Gmcl1, Gmip, Gna11, Gnb2, Gpld1, Gpr137b, Gps1, Gps2, Gpsm1, Gpsm3, Gpx2,
Gpx4, Gramd1a, Grb10, Gripap1, Grk2, Gsta4, Gstt2, Gtf2f1, Gtf2ird1, Gtf3c2, Gtf3c5, Gtpbp3, Gtpbp6, H2-Oa, H2-T24, H2aj, H2az2, H4c1, H4c9, Hagh, Haus4, Haus5, Hax1, Hba-a1, Hbb-b2,
Hdac1, Hdac5, Hdac6, Hddc2, Hdgfl2, Hdhd2, Heatr6, Helz, Hexd, Hgf, Hgfac, Higd2a, Hint1, Hip1r, H3c14, Hjurp, Hmbs, Hmg20a, Hmga2, Hmgcl, Hmgxb3, Hook2, Hoxa5, Hoxa7, Hps4,
Hsd17b8, Htatsf1, Huwe1, Hyi, Idh3g, Ifi205, Ifi35, Ifnar1, Ifnar2, Ift172, Igflr1, Ighmbp2, Il16, Il17re, Il18r1, Inhba, Inpp4a, Inpp5k, Insl3, Ints1, Ints11, Ints6l, Ip6k1, Irak1, Irf3,
Irf8, Iscu, Isyna1, Itgb5, Itpr2, Ivd, Jag2, Kat2a, Kat7, Kazald1, Kcnab2, Kif22, Kif23, Kif2c, Kifap3, Kifc1, Klc4, Klf13, Klhdc4, Kmt2c, Kmt5c, Kri1, Krt8, Las1l, Lats2,
Ldb1, Lemd2, Lgals1, Limd1, Limd2, Llgl2, Lmbr1l, Lmna, Lmnb2, Lonp2, Lpcat3, Lrp1, Lrwd1, Lsm10, Lsm4, Lsm7, Lsp1, Lss, Lst1, Ltb, Luc7l2, Luc7l3, Lxn, Lztr1, Lzts2,
Mad2l2, Man2b1, Man2c1, Map1lc3a, Map1lc3b, Map2k2, Map4k4, Mat2a, Matk, Mbd1, Mbtd1, Mcm3ap, Mcrip2, Mdp1, Mea1, Mecr, Med1, Med11, Med16, Med21, Med8, Metap1d, Mettl1, Mettl17, Mettl27,
Mfap3, Mfsd6, Mia3, Miip, Mindy1, Mllt10, Mllt11, Mlxip, Mmaa, Mmgt2, Mmp2, MMU-MIR-106B, Mir126a, Mir142, Mir339, Mir671, Mir682, Mir93, Mpg, Mprip, Mri1, Mroh1, Mrpl12, Mrpl2, Mrpl20,
Mrpl22, Mrpl28, Mrpl3, Mrpl33, Mrpl41, Mrpl43, Mrpl44, Mrpl49, Mrpl52, Mrpl53, Mrpl57, Mrpl58, Mrps11, Mrps15, Mrps18a, Mrps24, Mrps26, Mrps34, Mrps7, Mrps9, Mta3, Map1s, Map7d1, Mterf2, Mtf1,
Mthfr, Mtmr14, Mto1, Mtor, Mtx1, Pwwp3a, Mvb12a, Mvb12b, Mvp, Mxd3, Mxd4, Myg1, Myh9, Myl12b, Myo10, Myo15a, Myo1g, Myo7a, Myo9b, Naa10, Nagk, Nat9, Naxd, Nbeal2, Ncaph,
Ncf4, Nckap1l, Ncoa1, Ncor1, Ncor2, Ndst2, Ndufa11, Ndufa13, Ndufa3, Ndufa7, Ndufa8, Ndufab1, Ndufb10, Ndufb2, Ndufb7, Ndufb8, Ndufs5, Ndufs7, Ndufs8, Ndufv3, Necap2, Nelfa, Nes, Neu1, Neurl4,
Nfix, Nfkb2, Nfkbia, Sapcd1, Ngdn, Nhp2, Niban2, Nin, Ninj1, Nipbl, Nisch, Nkiras1, Nktr, Nkx2-3, Nlgn3, Nol12, Nop10, Notch3, Npc1, Npepl1, Nrf1, Nrk, Nsfl1c, Nsmce1, Nsun5,
Nt5c, Nt5c3b, Ntan1, Ntmt1, Nubp1, Nudt6, Nup133, Odf2l, Ofd1, Ogt, Ola1, Orc6, ORF61, Otud7b, Ovgp1, P2ry14, P3h3, Pabpc1, Pabpn1, Pafah1b3, Parp3, Parp8, Paxip1, Pbrm1, Pbxip1,
Pcbp4, Pck2, Pcyt2, Pde6d, Pdhb, Pdxk, Pelp1, Pex16, Pex6, Pfdn5, Pfdn6, Pfkfb1, Pgls, Pgp, Phb1, Phc2, Phf10, Phf23, Phgdh, Phip, Phka2, Phkg2, Phlda2, Phldb1, Phxr4,
Phyhd1, Phykpl, Pias3, Pick1, Pigh, Pin1, Pisd-ps1, Pitpnc1, Pitpnm1, Pitx2, Pkn1, Pla2g6, Pld2, Plekhg2, Plekho1, Plpp3, Plxnb2, Pmm1, Pmpca, Pms2, Pnkd, Pola2, Polb, Pold1, Pold3,
Pole, Polk, Polr2c, Polr2e, Polr2f, Polr2i, Polr2j, Polr3a, Polr3k, Pomgnt1, Pop7, Pou2f1, Ppargc1a, Ppcdc, Ppdpf, Ppib, Ppie, Ppil2, Ppox, Ppp1ca, Ppp2ca, Ppp2r3a, Ppp5c, Preb, Prelid1,
Prim1, Prkab1, Prkd2, Prkrip1, Prodh, Prpf38b, Prpf40b, Prpf8, Prpsap1, Prr14, Prr3, Prrt2, Prx, Psen1, Psenen, Psmb10, Psmb3, Psmb5, Psmb6, Psmd3, Psmd7, Psmd8, Psmg3, Psmg4, Psrc1,
Pstpip1, Ptcd2, Ptdss2, Ptov1, Ptpn18, Ptpn21, Ptprcap, Ptprs, Ptprv, Ptrh1, Pura, Purb, Pxn, Pycard, Pycr2, Rab6b, Rabac1, Rabep2, Rabepk, Rad23a, Rad52, Rad54l, Ralbp1, Ralgps2, Ramp1,
Ranbp3, Rapgef1, Rasa2, Rasa4, Rasgrp2, Rbbp6, Rbck1, Rbm19, Rbm28, Rbm39, Rbp1, Rcan3, Rcc2, Rdm1, Recql4, Relb, Rell1, Rexo1, Rfc4, Rfxank, Rfxap, Rgl2, Rgs2, Rhbdf1, Rhebl1,
Rilpl2, Ring1, Riok1, Ripk3, Ripor1, Rmdn1, Rmnd1, Rnaseh1, Rnaseh2c, Rnf135, Rnf25, Rnh1, Rnpepl1, Romo1, RP23-141N19.11, RP23-167A12.5, RP23-191F22.11, RP23-193L22.2, RP23-198N14.3, RP23-19M23.3, RP23-265I19.1, RP23-28G13.3, RP23-298F22.4, RP23-344H22.1, RP23-353J21.2,
RP23-388B5.1, RP23-38D3.1, RP23-38E20.5, RP23-6C3.3, RP23-75J13.3, RP24-350P11.2, RP24-455C11.2, Rp9, Rpap1, Rpgrip1, Rpl18, Rpl27a, Rpl35, Rpl35a, Rpl37a, Rpl41, Rps13, Rps14, Rps15, Rps25, Rps27, Rps4l, Rps7, Rrad, Rras,
Rrbp1, Rrp1, Rufy1, Runx2, Sac3d1, Sack1e, Safb2, Sap25, Sap30bp, Sars1, Sart1, Satb1, Scand1, Scnm1, Scrib, Scyl1, Sdc1, Sdhb, Sec61b, Serpinf1, Setd4, Sf3b5, Sfi1, Sfxn2, Sgf29,
Sh2b1, Sh3glb2, Sidt2, Sigirr, Sike1, Sipa1, Sirt2, Sirt3, Sirt7, Siva1, Ska2, Skp2, Slc16a6, Slc19a1, Slc25a19, Slc25a28, Slc39a4, Slc40a1, Slc43a3, Slc44a2, Slc4a2, Slc50a1, Slc6a13, Slc9b2, Slu7,
Smad4, Smarca4, Smarcb1, Smim11, Smpd2, Smyd5, Snf8, Snora57, Snora62, Snord87, SNOU105B, SNOU83B, Snrnp27, Snrpb, Snw1, Socs2, Son, Sox4, Sp4, Spag5, Spata13, Sptan1, Sptbn1, Spns1, Sra1,
Srebf1, Srek1, Srp14, Srrm1, Srrt, Ssna1, St3gal5, St8sia4, Stard5, Stard8, Stat6, Stk11, Stk4, Stoml2, STRA13, Stub1, Stx4a, Sugp2, Supt20, Supt5, Supv3l1, Surf1, Svbp, Syce2, Syne1,
Synj2bp, Sys1, Tacc3, Taf1a, Taldo1, Tamalin, Taok3, Tap1, Tarbp2, Tbc1d17, Tbc1d20, Tbc1d24, Tbcb, Tbl3, Tceal9, Tcf19, Tcf4, Tcirg1, Tcof1, Tead2, Tecpr1, Telo2, Terf2, Tex9, Tgds,
Thap7, Thoc7, Thtpa, Thyn1, Tia1, Timeless, Timm17a, Timm17b, Timm44, Timm50, Timm8b, Tirap, Tle2, Tm7sf2, Tmem141, Tmem160, Tmem184c, Tmem205, Tmem208, Tmem214, Tmem219, Tmem223, Tmem80, Tmlhe, Tnfrsf13c,
Tnip1, Tnpo3, Tnrc6a, Tnrc6c, Tomm40, Tor1a, Tor1b, Tpcn1, Trappc2l, Trappc5, Trappc6a, Trim12a, Trim39, Trim41, Triobp, Trmt1, Trp53i13, Trp53inp2, Trpc2, Trpv2, Tsc2, Tshz1, Tspan4, Tspo, Ttc28,
Ttc39b, Ttll1, Ttll3, Tubb2a, Tut1, Twf2, Tyms, Ubac1, Ubc, Uckl1, Ufc1, Uimc1, Unc119, Unc45a, Upf1, Upp1, Uqcr10, Uqcrq, Urod, Usp19, Utp11, Vamp2, Vamp4, Vamp5, Vamp8,
Vars1, Vdr, Vill, Vim, Vps11, Vps16, Vps18, Vps28, Vps29, Vps39, Vps41, Vrk2, Wdfy2, Wdhd1, Wdr4, Wdr45, Wdr74, Wipi1, Wrap73, Wwc2, Wwox, Xab2, Xdh, Xpo6, Xrcc1,
Yipf4, Ypel1, Ypel3, Zbtb17, Zbtb20, Zc3h11a, Zdhhc12, Zdhhc9, Zfand2b, Zfhx3, Zfp1, Zfp2, Zfp207, Zpr1, Zfp566, Zfp7, Zfp704, Zfp706, Zfp771, Zfp821, CYHR1, Zfp106, Zfp148, Zfp612, Zfp276,
Znfx1, Znrd2, Zranb1, Zscan21, Zswim7, Zyg11b
